# RDR1 (Rdr1p)

Organism: Saccharomyces cerevisiae
Source: TFLink, small- and large-scale evidence

Targets (206):
RPN8, FMP27, UME6, DSN1, GTR1, ERJ5, SED5, RPB10, PIN4, TIF11, SEC72, ICT1, YCK1, YAP1, GRC3, MRX12, TIF6, ATG19, VPS27, IME1, YPT10, PDR16, MOD5, MEP3, NFU1,
ARG8, SPO20, PDR15, RTT109, GFD1, RFC3, TYR1, HPF1, PML39, RPS7B, OYE2, OPY1, RNH202, YAF9, TOS4, TFB2, CCS1, GYL1, NET1, CAP1, NRG2, MF(ALPHA)1, SHP1, FRE3, ARP6,
ETT1, HCR1, NDD1, IST1, CLN1, SWH1, MSS1, SSO2, ATP11, PAA1, CMC1, FCF1, SMB1, BER1, BNI5, RSB1, TIF34, DOT5, MSH1, HMLALPHA2, OCA1, GTF1, LSM12, MET14, DCS2,
RRP7, SCP1, ADD66, SKI2, IRA2, ARG80, HXT1, GYP8, AGP1, FKS1, PFK27, UBC1, ADD37, MLC1, CUZ1, RPN10, RAS2, FLO11, SEC17, USE1, MTR10, AGE2, WHI2, LSM1, RFC5,
SFM1, FRE8, CDC21, MED11, TIM21, EMP47, ELO1, PRM4, RRP46, CYC2, FEX1, RHO5, SKI6, HHT1, SFH5, SAM4, CDC55, MDY2, RTS3, RDR1, COG2, PEX3, CKS1, DXO1, PRE5,
SNX3, YPI1, DCP1, PPH22, SWI1, ISW1, RPN11, ARC35, PUP2, VPH2, MUB1, UPC2, CLC1, PCD1, SDC25, PDR17, NUP120, SEC28, TRM8, GLO2, NRG1, GIM5, MRPL32, PCL1, KRR1,
VMA8, THG1, DPB3, PRI1, GPX2, MTD1, ABF2, UFE1, KIN1, FUI1, WTM2, PEX14, RTT102, PDR5, PHO84, PET494, TIP41, VPS28, SGN1, RSM19, MRP8, LHP1, GCV1, PHO5, YKT6,
BMH2, MRPL9, BUB3, GIS2, LTP1, PEX25, RCF2, LSM3, PHB1, SRV2, RHO2, RHO3, VPS17, ZIM17, ETR1, NDE1, MCM4, AQR1, SRN2, OCH1, CAF130, GYP6, RIB5, RPS4A, TIR1,
ECL1, MIC27, ARO9, TAF8, BAT2, CRP1
